Organism: Mus musculus
Source: MouseCyc, ConsensusPathDB

Genes (5):
Ckb, Ckm, ENSMUSG00000111138, Gamt, Gatm

Pathway: creatine biosynthesis
